ribonucleoside diphosphate metabolic process
Mus musculus, Gene Ontology annotations

The chemical reactions and pathways involving a ribonucleoside diphosphate, a compound consisting of a nucleobase linked to a ribose sugar esterified with diphosphate on the sugar.

Identifier: GO:0009185
Synonyms: ribonucleoside diphosphate metabolism
Parent terms: is a nucleoside diphosphate metabolic process
Child terms with annotated genes: purine ribonucleoside diphosphate metabolic process (74); ribonucleoside diphosphate biosynthetic process (10); ribonucleoside diphosphate catabolic process (73); pyrimidine ribonucleoside diphosphate metabolic process (9)
Aspect: biological process
Evidence codes: IDA direct assay; IEA electronic annotation; ISO sequence orthology

Genes annotated directly (3):
- Rrm1 (ribonucleotide reductase M1): involved in, IDA PMID:12578384; IEA; ISO
- Rrm2 (ribonucleotide reductase M2): involved in, IDA PMID:12578384; IEA; ISO
- Rrm2b (ribonucleotide reductase M2 B (TP53 inducible)): involved in, IEA; ISO

Complexes and other annotated entities (1):
- Ribonucleoside-diphosphate reductase RR1 complex, RRM2 variant: involved in, IDA PMID:12578384

Further genes annotated to more specific terms (86):
- Gpr87 (G protein-coupled receptor 87)
- Gapdhrt (glyceraldehyde-3-phosphate dehydrogenase, retrotransposed)
- Cant1 (calcium activated nucleotidase 1)
- Entpd1 (ectonucleoside triphosphate diphosphohydrolase 1)
- Eno1 (enolase 1, alpha non-neuron)
- Hspa12a (heat shock protein family A (Hsp70) member 12A)
- Rasl2-9 (RAS-like, family 2, locus 9)
- Hk3 (hexokinase 3)
- Nudt9 (nudix hydrolase 9)
- Aldoc (aldolase C, fructose-bisphosphate)
- Entpd5 (ectonucleoside triphosphate diphosphohydrolase 5)
- Pgam1 (phosphoglycerate mutase 1)
- Pklr (pyruvate kinase liver and red blood cell)
- Ak9 (adenylate kinase 9)
- Pfkfb3 (6-phosphofructo-2-kinase/fructose-2,6-biphosphatase 3)
- Bcl2l13 (BCL2 like 13)
- Pals2 (protein associated with LIN7 2, MAGUK family member)
- Cad (carbamoyl-phosphate synthetase 2, aspartate transcarbamylase, and dihydroorotase)
- Entpd2 (ectonucleoside triphosphate diphosphohydrolase 2)
- Gck (glucokinase)
- Aldoart2 (aldolase 1 A, retrogene 2)
- Entpd4 (ectonucleoside triphosphate diphosphohydrolase 4)
- Aldoa (aldolase A, fructose-bisphosphate)
- Adpgk (ADP-dependent glucokinase)
- Pfkm (phosphofructokinase, muscle)
- Pfkp (phosphofructokinase, platelet)
- Gapdh (glyceraldehyde-3-phosphate dehydrogenase)
- Tkfc (triokinase, FMN cyclase)
- Nudt5 (nudix hydrolase 5)
- Eno4 (enolase 4)
- Mpi (mannose phosphate isomerase)
- Bad (BCL2-associated agonist of cell death)
- Entpd6 (ectonucleoside triphosphate diphosphohydrolase 6)
- Entpd3 (ectonucleoside triphosphate diphosphohydrolase 3)
- Ucp2 (uncoupling protein 2 (mitochondrial, proton carrier))
- Gapdhs (glyceraldehyde-3-phosphate dehydrogenase, spermatogenic)
- Pfkl (phosphofructokinase, liver, B-type)
- Nt5e (5' nucleotidase, ecto)
- Aldob (aldolase B, fructose-bisphosphate)
- Ak4 (adenylate kinase 4)
- Pfkfb1 (6-phosphofructo-2-kinase/fructose-2,6-biphosphatase 1)
- Pkm (pyruvate kinase, muscle)
- Gpi1 (glucose-6-phosphate isomerase 1)
- Pfkfb4 (6-phosphofructo-2-kinase/fructose-2,6-biphosphatase 4)
- Hkdc1 (hexokinase domain containing 1)
- Entpd7 (ectonucleoside triphosphate diphosphohydrolase 7)
- Pals1 (protein associated with LIN7 1, MAGUK family member)
- Ampd3 (adenosine monophosphate deaminase 3)
- Eno3 (enolase 3, beta muscle)
- Foxk2 (forkhead box K2)
- Fkrp (fukutin related protein)
- Enpp1 (ectonucleotide pyrophosphatase/phosphodiesterase 1)
- Pgk1 (phosphoglycerate kinase 1)
- Sirt6 (sirtuin 6)
- Hk2 (hexokinase 2)
- Eno2 (enolase 2, gamma neuronal)
- Gapdhrt2 (glyceraldehyde-3-phosphate dehydrogenase, retrotransposed 2)
- Cmpk1 (cytidine/uridine monophosphate kinase 1)
- Nudt18 (nudix hydrolase 18)
- Ak1 (adenylate kinase 1)
- Pgk2 (phosphoglycerate kinase 2)
- Ak2 (adenylate kinase 2)
- Mfsd8 (major facilitator superfamily domain containing 8)
- Guk1 (guanylate kinase 1)
- Hk1 (hexokinase 1)
- Ep300 (E1A binding protein p300)
- Foxk1 (forkhead box K1)
- Entpd8 (ectonucleoside triphosphate diphosphohydrolase 8)
- Ran (RAN, member RAS oncogene family)
- Ak3 (adenylate kinase 3)
- Mttp (microsomal triglyceride transfer protein)
- Yap1 (yes-associated protein 1)
- Galk1 (galactokinase 1)
- Fabp1 (fatty acid binding protein 1, liver)
- Xpo4 (exportin 4)
- Pgam2 (phosphoglycerate mutase 2)
- Tpi1 (triosephosphate isomerase 1)
- Col6a1 (collagen, type VI, alpha 1)
- Khk (ketohexokinase)
- Galt (galactose-1-phosphate uridyl transferase)
- Umps (uridine monophosphate synthetase)
- Pfkfb2 (6-phosphofructo-2-kinase/fructose-2,6-biphosphatase 2)
- Gale (galactose-4-epimerase, UDP)
- Bpgm (2,3-bisphosphoglycerate mutase)
- Lipa (lipase A, lysosomal acid type)
- Dhodh (dihydroorotate dehydrogenase)
